Organism: Saccharomyces cerevisiae S288C
Source: Gene Ontology annotations
Aspect: molecular function
Evidence codes: IMP mutant phenotype

Genes annotated directly (1):
- YHB1 (flavohemoglobin): enables, IMP PMID:10758168; IMP PMID:15611069

GO term: nitric oxide reductase activity
Catalysis of the reaction: H2O + 2 ferricytochrome c + nitrous oxide = 2 H+ + 2 ferrocytochrome c + 2 nitric oxide.
Identifier: GO:0016966
Parent terms: is a oxidoreductase activity, acting on other nitrogenous compounds as donors, cytochrome as acceptor
